# cardiac vascular smooth muscle cell development

Organism: Sus scrofa
Source: Gene Ontology annotations
Aspect: biological process
Evidence codes: IEA electronic annotation

The process whose specific outcome is the progression of a cardiac vascular smooth muscle cell over time, from its formation to the mature state.

Genes annotated directly (1):
- NOTCH1 (notch receptor 1): involved in, IEA

Identifier: GO:0060948
Synonyms: heart vascular smooth muscle cell development
Parent terms: is a cardiac cell development; is a vascular associated smooth muscle cell development; part of cardiac vascular smooth muscle cell differentiation
